Disease: colon adenoma
Species: Saccharomyces cerevisiae S288C
Database: Alliance of Genome Resources disease annotations
Description: A colonic benign neoplasm that has material basis in epithelial tissue with glandular origin.
Identifier: DOID:0050912
Parent terms: is a colonic benign neoplasm; is a adenoma
Evidence codes: IEA electronic annotation

Associated genes (2):
- CKI1 (bifunctional choline kinase/ethanolamine kinase CKI1): marker via orthology, IEA based on CHKA (Hsa)
- EKI1 (bifunctional choline kinase/ethanolamine kinase EKI1): marker via orthology, IEA based on CHKA (Hsa)
